Organism: Saccharomyces cerevisiae S288C
Source: Alliance of Genome Resources disease annotations
Evidence codes: IEA electronic annotation; ISS sequence or structural similarity

Associated genes (1):
- MGM1 (dynamin-related GTPase MGM1): implicated, ISS based on OPA1 (Hsa) PMID:26455272 | implicated via orthology, IEA based on OPA1 (Hsa)

Disease: dominant optic atrophy plus syndrome
A syndrome characterized by visual loss and sensorineural hearing loss with onset in childhood and associated with other symptoms including; progressive external ophthalmoplegia, muscle cramps, hyperreflexia, and ataxia that has material basis in heterozygous mutation in the OPA1 gene on chromosome 3q29.
Identifier: DOID:0111340
Synonyms: AUTOSOMAL DOMINANT OPTIC ATROPHY PLUS SYNDROME; DOA+; OPA1-RELATED OPTIC ATROPHY WITH OR WITHOUT EXTRAOCULAR FEATURES; optic atrophy 1 and deafness; optic atrophy plus syndrome; optic atrophy with or without deafness, ophthalmoplegia, myopathy, ataxia, and neuropathy
Parent terms: is a autosomal dominant disease; is a sensorineural hearing loss; is a syndrome; is a Hereditary Optic Atrophies
